Organism: Homo sapiens
Source: Alliance of Genome Resources disease annotations
Evidence codes: IAGP association of genotype and phenotype

Associated genes (1):
- QDPR (quinoid dihydropteridine reductase): implicated, IAGP

Disease: BH4-deficient hyperphenylalaninemia C
A tetrahydrobiopterin (BH4)-deficient hyperphenylalaninemia that is characterized by hyperphenylalaninemia, depletion of the neurotransmitters dopamine and serotonin, and progressive cognitive and motor deficits and that has material basis in homozygous or compound heterozygous mutation in the QDPR gene, which encodes an enzyme involved in the salvage pathway for BH4, on chromosome 4p15.
Identifier: DOID:0081130
Synonyms: DHPR DEFICIENCY; DIHYDROPTERIDINE REDUCTASE DEFICIENCY; Dihydropteridine Reductase Deficiency Disease; HPABH4C; HYPERPHENYLALANINEMIA, TETRAHYDROBIOPTERIN-DEFICIENT, DUE TO DHPR DEFICIENCY; QDPR DEFICIENCY
Parent terms: is a autosomal recessive disease; is a tetrahydrobiopterin (BH4)-deficient hyperphenylalaninemia; is a phenylketonuria
